Organism: Danio rerio
Source: Gene Ontology annotations
Aspect: cellular component
Evidence codes: IBA biological aspect of ancestor

Genes annotated directly (1):
- atf4a: part of, IBA

GO term: ATF1-ATF4 transcription factor complex
Transcription factor complex consisting of ATF1 and ATF4 subunits that is capable of binding to cAMP response element (CRE) (consensus: 5'-GTGACGT[AC][AG]-3') of the GRP78 (HSPA5) promoter. Involved in the ER stress response pathway.
Identifier: GO:1990590
Parent terms: is a RNA polymerase II transcription regulator complex
